Organism: Homo sapiens
Source: Harmonizome dataset GO Biological Process Annotations 2025
Set type: biological process
Association: gene-biological process associations from curated gene annotations
Measurement: association by literature curation

Genes (133):
- IRF6 (interferon regulatory factor 6)
- RAB4A-AS1 (RAB4A antisense RNA 1)
- ERBB4 (erb-b2 receptor tyrosine kinase 4)
- KRT3 (keratin 3)
- CDHR2 (cadherin related family member 2)
- CBR1 (carbonyl reductase 1)
- UPK2 (uroplakin 2)
- SCRIB (scribble planar cell polarity protein)
- KRT26 (keratin 26)
- KDM6B (lysine demethylase 6B)
- CRYGD (crystallin gamma D)
- KRT33B (keratin 33B)
- WT1 (WT1 transcription factor)
- PCK1 (phosphoenolpyruvate carboxykinase 1)
- KRT9 (keratin 9)
- ASCL1 (achaete-scute family bHLH transcription factor 1)
- PGK1 (phosphoglycerate kinase 1)
- KRT38 (keratin 38)
- VDAC1 (voltage dependent anion channel 1)
- KRT40 (keratin 40)
- TOLLIP (toll interacting protein)
- KRT24 (keratin 24)
- PLAAT1 (phospholipase A and acyltransferase 1)
- DSG2 (desmoglein 2)
- TBX1 (T-box transcription factor 1)
- KRT20 (keratin 20)
- ZDHHC7 (zDHHC palmitoyltransferase 7)
- KRT12 (keratin 12)
- KRT28 (keratin 28)
- VEGFA (vascular endothelial growth factor A)
- ACD (ACD shelterin complex subunit and telomerase recruitment factor)
- CDK1 (cyclin dependent kinase 1)
- ANXA7 (annexin A7)
- KRT10 (keratin 10)
- PLAAT3 (phospholipase A and acyltransferase 3)
- LATS1 (large tumor suppressor kinase 1)
- FN3K (fructosamine 3 kinase)
- KRT36 (keratin 36)
- LGALS3 (galectin 3)
- CPT1A (carnitine palmitoyltransferase 1A)
- CES1 (carboxylesterase 1)
- OVOL2 (ovo like zinc finger 2)
- UPK1B (uroplakin 1B)
- TAGLN2 (transgelin 2)
- KRT31 (keratin 31)
- TSTD1 (thiosulfate sulfurtransferase like domain containing 1)
- RHCG (Rh family C glycoprotein)
- PPARG (peroxisome proliferator activated receptor gamma)
- FGFR2 (fibroblast growth factor receptor 2)
- CASP6 (caspase 6)
- KRT25 (keratin 25)
- FZD7 (frizzled class receptor 7)
- MESP1 (mesoderm posterior bHLH transcription factor 1)
- GLI1 (GLI family zinc finger 1)
- KRT33A (keratin 33A)
- FSTL1 (follistatin like 1)
- SIX1 (SIX homeobox 1)
- KRT39 (keratin 39)
- TGFB2 (transforming growth factor beta 2)
- PIH1D1 (PIH1 domain containing 1)
- TAGLN (transgelin)
- KRT14 (keratin 14)
- SCUBE1 (signal peptide, CUB domain and EGF like domain containing 1)
- OVOL1 (ovo like transcriptional repressor 1)
- UPK3A (uroplakin 3A)
- BASP1 (brain abundant membrane attached signal protein 1)
- JAG1 (jagged canonical Notch ligand 1)
- CNN3 (calponin 3)
- ACTL8 (actin like 8)
- BDH2 (3-hydroxybutyrate dehydrogenase 2)
- VIL1 (villin 1)
- CTSB (cathepsin B)
- KRT23 (keratin 23)
- PCK2 (phosphoenolpyruvate carboxykinase 2, mitochondrial)
- YAP1 (Yes1 associated transcriptional regulator)
- KRT4 (keratin 4)
- PCNA (proliferating cell nuclear antigen)
- SULT1B1 (sulfotransferase family 1B member 1)
- KDR (kinase insert domain receptor)
- PTER (phosphotriesterase related)
- UPK1A (uroplakin 1A)
- GSTK1 (glutathione S-transferase kappa 1)
- KRT15 (keratin 15)
- PAX2 (paired box 2)
- GSTA1 (glutathione S-transferase alpha 1)
- SIX3 (SIX homeobox 3)
- LOC100653049 (keratin, type I cuticular Ha4)
- AKT1 (AKT serine/threonine kinase 1)
- ALDOC (aldolase, fructose-bisphosphate C)
- E2F8 (E2F transcription factor 8)
- KRT17 (keratin 17)
- E2F7 (E2F transcription factor 7)
- ACADVL (acyl-CoA dehydrogenase very long chain)
- KRT35 (keratin 35)
- KRT27 (keratin 27)
- TDRD7 (tudor domain containing 7)
- MAF (MAF bZIP transcription factor)
- RAB10 (RAB10, member RAS oncogene family)
- OVOL3 (ovo like zinc finger 3)
- KRT37 (keratin 37)
- CTNNB1 (catenin beta 1)
- GATA3 (GATA binding protein 3)
- GLI2 (GLI family zinc finger 2)
- KRT34 (keratin 34)
- KRT32 (keratin 32)
- DNPH1 (2'-deoxynucleoside 5'-phosphate N-hydrolase 1)
- SETSIP (SET like protein)
- EHF (ETS homologous factor)
- SPINK5 (serine peptidase inhibitor Kazal type 5)
- DAB2 (DAB adaptor protein 2)
- HSF4 (heat shock transcription factor 4)
- EDF1 (endothelial differentiation related factor 1)
- GATA6 (GATA binding protein 6)
- GSTA2 (glutathione S-transferase alpha 2)
- HDAC2 (histone deacetylase 2)
- HNRNPH3 (heterogeneous nuclear ribonucleoprotein H3)
- TCF21 (transcription factor 21)
- NEUROD1 (neuronal differentiation 1)
- HDAC1 (histone deacetylase 1)
- ZNF703 (zinc finger protein 703)
- AKT2 (AKT serine/threonine kinase 2)
- AKR1C2 (aldo-keto reductase family 1 member C2)
- DLX3 (distal-less homeobox 3)
- PROX1 (prospero homeobox 1)
- DMBT1 (deleted in malignant brain tumors 1)
- KRT19 (keratin 19)
- DHRS9 (dehydrogenase/reductase 9)
- GRHL2 (grainyhead like transcription factor 2)
- CITED1 (Cbp/p300 interacting transactivator with ED-rich tail 1)
- AKR1C1 (aldo-keto reductase family 1 member C1)
- ANXA4 (annexin A4)
- KRT16 (keratin 16)
- KRT13 (keratin 13)

Set: epithelial cell differentiation
The process in which a relatively unspecialized cell acquires specialized features of an epithelial cell, any of the cells making up an epithelium. (Gene Ontology, GO_0030855)
Link: http://amigo.geneontology.org/amigo/term/GO:0030855
